microRNA set: HNRNPH1
Species: Homo sapiens
Database: miEAA, miRTarBase mature

microRNAs (24):
hsa-miR-181d-5p, hsa-miR-4276, hsa-miR-4275, hsa-miR-877-3p, hsa-miR-4262, hsa-miR-193b-3p, hsa-miR-5190, hsa-miR-30d-5p, hsa-miR-181c-5p, hsa-miR-181a-5p, hsa-miR-331-3p, hsa-miR-181b-5p, hsa-miR-4697-3p, hsa-miR-1245a, hsa-miR-222-3p, hsa-miR-383-5p, hsa-miR-149-5p, hsa-miR-197-3p, hsa-miR-2355-5p, hsa-miR-5702, hsa-miR-1-3p, hsa-miR-21-5p, hsa-miR-8079, hsa-miR-4772-5p
